Organism: Homo sapiens
Source: Harmonizome dataset HMDB Metabolites of Enzymes
Set type: metabolite
Association: protein-metabolite associations by manual literature curation
Measurement: association by literature curation

Genes (34):
APOA4 APOA5 CPT1A LIPE DGAT2 PNLIPRP1 PNLIPRP2 P4HB LIPC MOGAT3 LIPA APOA1 MGLL PLB1 LIPG APOC3 SLC27A1 LPL DGAT1 LIPF MOGAT2 CPT2 APOE PNPLA3 CPT1B
MOGAT1 APOB PNLIP PNPLA4 MTTP CEL CETP CES1 CD36

Gene list: TG(18:1(9Z)/22:1(13Z)/18:4(6Z,9Z,12Z,15Z))
Link: http://www.hmdb.ca/metabolites/HMDB49975
